miRNA metabolic process
Macaca mulatta, Gene Ontology annotations

The chemical reactions and pathways involving miRNA, microRNA, a class of single-stranded RNA molecules of about 21-23 nucleotides in length, which regulates gene expression.

Identifier: GO:0010586
Synonyms: microRNA metabolic process
Parent terms: is a RNA metabolic process
Child terms with annotated genes: miRNA catabolic process (10); miRNA transcription (1)
Aspect: biological process
Evidence codes: IEA electronic annotation

Genes annotated directly (3):
- TUT4 (terminal uridylyl transferase 4): involved in, IEA
- DDX17 (DEAD-box helicase 17): involved in, IEA
- TUT7 (terminal uridylyl transferase 7): involved in, IEA

Further genes annotated to more specific terms (9):
DIS3L2, ELOB, ELOC, F6XRN0, LIN28B, PARN, SND1, TENT2, ZC3H12A
